BACH1
Homo sapiens, Harmonizome dataset Pathway Commons Protein-Protein Interactions

BTB and CNC homology 1, basic leucine zipper transcription factor 1. This gene encodes a transcription factor that belongs to the cap'n'collar type of basic region leucine zipper factor family (CNC-bZip). The encoded protein contains broad complex, tramtrack, bric-a-brac/poxvirus and zinc finger (BTB/POZ) domains, which is atypical of CNC-bZip family members. These BTB/POZ domains facilitate protein-protein interactions and formation of homo- and/or hetero-oligomers. When this encoded protein forms a heterodimer with MafK, it functions as a repressor of Maf recognition element (MARE) and transcription is repressed. Multiple alternatively spliced transcript variants have been identified for this gene. [provided by RefSeq, May 2009] (NCBI Entrez Gene Database, 571)

Link: http://www.ncbi.nlm.nih.gov/gene/571
Set type: interacting protein
Association: protein-protein associations from low-throughput or high-throughput protein-protein interaction data
Measurement: association by data aggregation

Genes (339):
ABL1, ACACA, ACTR1A, ADGRV1, AIMP2, ALYREF, ANAPC10, ANAPC5, ANXA2, AP3B1, APC, ARCN1, ARF1, ARF3, ARHGEF17, ARHGEF2, ARL1, ARL8B, ASF1A, ASH2L, ATF1, ATF2, ATF7, AXIN1, BANF1,
BARD1, BBS9, BCAS2, BCL7C, BET1, BRCA1, BRCA2, BRCC3, C1orf35, CAD, CAMSAP2, CAMSAP3, CCDC59, CCDC77, CCNT1, CCP110, CDC14A, CDC23, CDC42, CDC42EP1, CDK17, CDK2, CELF1, CELF2, CEP55,
CEP97, CFL1, CHAF1A, CLASP1, CLASP2, CNOT11, CNOT12, CNOT2, CNOT3, COA5, COL1A1, COX5B, CPSF6, CREB5, CREM, CROCC, CSE1L, CSNK1A1, CSNK1D, CSNK1E, CTNNA1, CTNNB1, CTPS1, CUL2, DAZAP1,
DBR1, DDIT3, DES, DIAPH3, DNAJA2, DNAJC9, DYNLL1, DYNLL2, EIF4G2, ELAVL1, ENKD1, EPM2AIP1, ERI2, ESS2, FAM110B, FAM222A, FAM222B, FBXL17, FIP1L1, FIS1, FLII, FLYWCH1, FRG1, FYTTD1, GATAD2A,
GCN1, GFAP, GIPC1, GNL3L, GRIA4, GSK3B, GSTP1, GTSE1, H1-3, H1-4, HDAC1, HERC1, HEY1, HIKESHI, HIRA, HLTF, HMGB1, HMMR, HNRNPA1, HNRNPF, HNRNPH1, HNRNPUL1, HOXA9, HOXB9, HOXC8,
HOXC9, HSD17B4, HSP90AA1, HSPA1B, HSPB1, IER3IP1, IPO5, IQCB1, IQGAP3, KLF16, KLHL40, KPNB1, LAGE3, LARS1, LDHB, LENG1, LRRFIP2, LSM14A, LSM2, MAF, MAFB, MAFF, MAFG, MAFK, MAGOH,
MAP2, MAP7D2, MARCKS, MARK2, MATR3, MAZ, MED30, MED8, MKI67, MLH1, MRE11, MSANTD4, MSH6, MSX1, MYBBP1A, MYH10, MYH2, MYL12A, MYL6, MZT2A, MZT2B, NACA, NARF, NBN, NCOR1,
NEFM, NFE2L2, NLK, NOL8, NUP155, NUP50, OBI1, OGT, OTUD4, PALB2, PASK, PATZ1, PCM1, PCMTD2, PDCD6, PDCD7, PHF5A, PIMREG, PKM, PLEC, PLS3, POLR2A, PPIH, PPIL1, PRC1,
PRKN, PRMT1, PRPF19, PRPF3, PRPF31, PTBP1, PTBP2, PTBP3, PUF60, PUM1, RAB10, RAB1A, RAB23, RAB8B, RABAC1, RAC3, RAE1, RALY, RAN, RANBP2, RANGAP1, RASAL2, RB1CC1, RBCK1, RBFOX2,
RBM14, RBM39, RBM4, RBMS1, RCBTB1, RER1, RNPC3, RPL11, RPL30, RPL35A, RPL38, RPRD1A, RPS10, RPS11, RPS14, RPS19BP1, RPS27, RPS28, RPS4X, RPS7, RRP36, SACK1B, SACK1D, SACK1G, SACK1H,
SACS, SCN3A, SEC13, SEC16A, SEC23B, SEC24B, SEPTIN9, SERPINE1, SETX, SF3A1, SF3B1, SF3B2, SF3B5, SHANK2, SKA3, SKI, SMAD3, SMAD4, SMARCA5, SMARCB1, SNAP29, SNRNP35, SNRNP48, SNRPA, SNRPE,
SNX22, SNX24, SNX3, SRI, SRP19, SRRM1, SSBP1, SSRP1, STIP1, SUGP2, SUPT16H, TAF15, TARDBP, TCF20, TENT4A, TERF2, TEX15, TF, TFCP2, THOC2, TIA1, TIMM44, TLE3, TMED10, TMEM33,
TMPO, TMTC2, TNPO1, TNPO2, TNRC6C, TOPBP1, TP53, TRIM21, TRIM33, TRIP11, TRPS1, TUBA1A, TUBA1C, TUBB, TXN, UBAP2L, UBC, UNC45A, UPF1, UPF2, USP34, VAT1, VIPAS39, VPS33B, WDCP,
WDR41, WDR48, XIRP1, XPC, XPO1, XPO5, XRCC5, XRCC6, YIPF1, YKT6, YWHAH, ZMAT5, ZNF618, ZNF768
